Gene list: r7 portion of the hypoglossal motor nucleus
Species: Mus musculus
Database: Enrichr library Allen Brain Atlas
Set type: genes expressed above or below the brain average in a brain structure
Resource: http://www.brain-map.org/

Up-regulated or higher (301):
Tmem87b, Adam19, Fzd4, Corin, Pafah1b3, Slc44a2, Slc24a5, Otx2, Lhfpl2, Lama5, Col4a3, Mrps25, Slc13a4, Mab21l2, Tle2, Sec24a, Nfatc2ip, Exoc6b, Elf4, Iqch, Wt1, H1f8, Stra6, C18ORF54, Frem1,
Myom2, Catsper2, Cisd3, Smg6, Fzd10, Id1, Mak, Thtpa, Rrm1, Rb1cc1, Pdcd6ip, Syn3, Sulf1, Tubb1, Spr, Tm9sf4, Dgkq, Cnmd, Mbtps2, Cdkn2b, Pax5, Tgfb1, Snx22, C4ORF17, C17ORF70,
Odad1, Poldip2, Sema3b, Msto1, S100a10, Tubgcp6, Sync, Hdac8, Arhgef16, Lrsam1, Utp15, Meox1, Micall2, Col8a1, Tmco1, Als2, SERPINA3, Col13a1, Edil3, Spint4, Insrr, Ddr1, Ptafr, Trp53, Selenon,
Gng5, Arhgap28, Emp1, Dnai3, Eif4ebp3, Rin3, Ctrl, Senp5, Mmut, Crat, Dlec1, Thumpd2, Micos10, Parva, Edem1, Gatad1, OR51T1, Pcsk4, Mlf1, Pdcl3, Mier3, Kctd19, Parn, Kl, Dhx29,
Pcolce2, Ephx1, Kif9, Fmo5, Nkain3, TTC30A, Txn1, Tmed6, Rbms1, Kif3a, Lamb1, Nox1, Kcna5, Vit, Vapb, Snap23, Musk, Ntrk1, Rest, Sack1e, Runx1, Lrrc14, Ufd1, Det1, Nrbp1,
Lrat, Lrrc43, Eogt, Tssc4, Pkhd1l1, Galr2, Igfbp3, Ebf2, Tmc7, Tmem192, Gfra3, Stk32a, Slc15a4, Zbtb8os, Wdr45, Msn, Mkks, Trim21, Gabra6, Myh7, Endog, Syt4, Acrbp, Nploc4, Rnf41,
Alms1, Ncoa4, Zfp516, Scn9a, Cep57, Rs1, Tspan17, Pyroxd2, Pbx1, Amigo3, Slc35f2, Krtcap2, Rida, Ppip5k2, Zfp622, Avl9, Adap2, Pdgfrb, Aqp1, Pdss2, Get4, Rag2, Rnft2, Ttc34, Tmem39a,
Dusp12, Gabrr2, Acly, Lama1, Mov10l1, Ptgr2, Rtl5, Nucb1, Igsf5, Rbpms2, Atp5mc1, Atpaf2, Lamc3, Tshz2, Rbm3, Hars2, Nxn, Slco5a1, Hadhb, Cst11, Kctd10, Tmprss11f, Rragc, Elovl7, Lcn6,
Actl6a, Slc25a31, Tekt4, Dcaf4, Tmem62, Kcnk9, Itgb2, Klc4, TAZ, TAS2R4, Inmt, Nrp1, Ano6, Fggy, Fau, Ankrd35, Abcc2, Trmt112, Aass, Nhs, Sgsm3, Ace, Alx1, Metap1, Frs3,
Dnajb7, Adamts6, Ankrd28, Lrrc34, Slc9d1, Nsdhl, Acad8, Asb2, Hadha, Vkorc1l1, Ccdc61, Anapc2, Mrpl11, Rem1, Myo7a, Cdc25a, Ifne, Rab9, Snapc1, Ldhd, Dydc2, Rgs5, C9ORF89, Parvb, Echs1,
Adamts10, Dcdc5, Capn1, Itga11, Cul4b, Npc2, Raver1, Prex2, Abca13, Spint2, Lrrc10, Acadl, Suox, Rgsl1, Stk33, Asnsd1, Trappc8, Lgals1, Uts2, Catsper3, Arhgef15, Spmap2, Mast4, Hspb1, Hps4,
Chodl, Tspan4, Itprip, Cimap1a, Wfikkn1, Usp48, ZNF616, Ttc12, Slc25a30, Ube2d2a, Snx32, Etfrf1, Slco1c1, M6pr, Bloc1s1, Boll, Antkmt, Snx6, Bivm, Mc4r, Skp2, Cradd, Ak8, Prelp, Atic,
Ca9

Down-regulated or lower (300):
Mmp20, Ctsw, Airim, Pcnx1, Derl1, Bhlha15, Mdfi, Cwc27, Itgb3, Ebp, Cpn1, Rpl27, Tmem150a, Rnf135, Fcna, Fbxo4, Cdca7, Proc, Jam2, Parp8, Ido2, Zfp518b, Nnmt, Cd5, Plxnc1,
Eps8l3, Pus7, Gna15, Lrrc66, Rbp3, Emp3, Smpd2, C5ORF47, Fam167b, Nck1, Col18a1, Plscr1, Epx, Gatd1, ZNF408, Zfp692, Gga1, Hsd17b4, Kif18a, C16ORF70, Il17f, Plec, Nhej1, Apip, Htra4,
Tlcd4, Adat1, Aebp2, Cdca3, Or51a7, Fank1, Rgmb, Thap7, Zc3h12d, Mgat1, Ctse, Pfn4, Apoc4, Rrh, Nxnl1, 1700024G13Rik, Eif4ebp2, Cryz, Slc16a11, Ocstamp, Ltb4r1, Srpx2, Naa35, Fancb, Cxcr3,
Arhgap45, Pth2r, Kbtbd4, Cidec, Serinc4, Bet1l, Med7, Morc1, Msc, Tex13a, ZNF777, Erlec1, Mttp, Mical2, Apof, C10ORF32, Paqr3, Ugt2b5, Dpp7, Rnf180, Dcakd, Il24, Ada, Zcchc9, Fbxl8,
Snrnp70, Ap4e1, Eif3m, Megf6, Nono, Rarres1, Scn5a, CTRB2, Cxcl17, Tox3, Pum1, Nmi, Wdr37, Fgd6, Crip3, Dtx2, Fcmr, Nqo2, Pdzd8, Agxt, Cd7, Sema5b, Bloc1s3, Etv1, Tmem17,
Rbmx2, Rsf1, Rptn, Adam11, Nags, C11ORF49, Litaf, Dpyd, Prnd, Sorcs2, Cpxm2, Banp, Kcnk10, Mis12, Tpk1, Psmb8, Agbl5, Poglut2, Slc23a1, Tm9sf1, Myl6b, Gucy2c, Med13l, Rfc4, Itprid1,
Sds, Efcab6, Sprr3, ZNF334, Fgf3, Or2t1, Zfp143, Zfp36, Sfxn2, Cdk20, Lrrn4, Tert, Rad9b, Fam32a, Tcap, Il23r, Nipal2, Pigl, Cpt1b, Fam89a, Lmcd1, Pabpc5, Bmp15, Mboat2, Yipf4,
Nans, Mccc2, Cdhr5, Svbp, Depdc1a, Lyrm2, Ccnb2, Ftsj1, Mcoln2, Nup42, Aldh3a2, Tia1, Gpr34, Trip13, Padi6, Larp4b, C15ORF43, Slc19a3, Lhfpl4, Eif2b2, Fbxo32, Fam133b, Fgg, Kif2c, Or6a2,
Dscam, Fbp2, Clip1, Bsnd, Krt16, Pex7, Alas1, Mmp13, Abhd13, Wfdc5, Frmd8, Chtf8, Usp30, Rpap2, Cav3, Dolk, Ddx46, Tmem144, Rnase10, Tagap, C14ORF105, Utp4, Anpep, Serpina6, Csn3,
Dppa5a, Pole2, Yipf5, Rbm28, Dapk2, Fbp1, Ccdc9, Baiap2l2, Rab5c, Slc25a38, Gbp7, Cdx1, LOC100132146, Mageb16, Gpr156, Rictor, C9ORF152, Fcamr, TPD52L3, Nol11, Sirt7, Xrcc6, Tgm4, Lrrc61, C11ORF24,
Sirpb1a, Ms4a2, Ubr7, C1rl, S100g, Capg, Ssx2ip, KIAA1324, Nop16, Sesn2, Icam4, Dgkk, Mlycd, Gtf2e2, Cd40, Atf7ip, C21ORF91, Plekhf1, Sash3, Sobp, Nek6, B9d2, Reep3, AIM1, Dnai7,
Zc3h18, Brox, FUT10, Arsk, Ghdc, Lmbr1, Araf, Sema4a, Dnase1, Mtmr2, Zfp46, Wdfy4, Chac2, Polr1g, Omd, Tmem116, Lrrc3b, Zfp638, Prr5, Lyplal1, Tbc1d10a, Scly, Mapk7, Or5a1, Gsta3
